GO term: angiogenesis involved in wound healing
Species: Mus musculus
Database: Gene Ontology annotations
Description: Blood vessel formation when new vessels emerge from the proliferation of pre-existing blood vessels and contribute to the series of events that restore integrity to a damaged tissue, following an injury.
Identifier: GO:0060055
Parent terms: is a angiogenesis; part of wound healing
Child terms with annotated genes: vascular wound healing (9)
Aspect: biological process
Evidence codes: IBA biological aspect of ancestor; IDA direct assay; IEA electronic annotation; IMP mutant phenotype

Genes annotated directly (8):
- Pik3cb (phosphatidylinositol-4,5-bisphosphate 3-kinase catalytic subunit beta): acts upstream of or within, IMP PMID:25139353
- Gpx1 (glutathione peroxidase 1): acts upstream of or within, IMP (results in formation of hindlimb) PMID:16373599
- Cx3cl1 (C-X3-C motif chemokine ligand 1): acts upstream of or within, IMP PMID:18097059
- Prcp (prolylcarboxypeptidase (angiotensinase C)): acts upstream of or within, IMP PMID:23744584 | involved in, IBA
- Gpr4 (G protein-coupled receptor 4): acts upstream of or within, IDA PMID:17145776
- Dag1 (dystroglycan 1): involved in, IEA
- B4galt1 (UDP-Gal:betaGlcNAc beta 1,4- galactosyltransferase, polypeptide 1): acts upstream of or within, IMP (results in formation of skin) PMID:15039218; IMP (results in formation of blood vessel) PMID:15039218
- Hpse (heparanase): involved in, IDA PMID:15793281; IBA

Shown not to apply (1):
- Stard13 (StAR related lipid transfer domain containing 13): acts upstream of or within, IMP PMID:20208559

Further genes annotated to more specific terms (8):
Adipor2 Cd34 Gata2 Kdr Mcam Ndnf Npr2 Vegfa
